# proximal/distal axis specification

Organism: Sus scrofa
Source: Gene Ontology annotations
Aspect: biological process
Evidence codes: IEA electronic annotation

The establishment, maintenance and elaboration of the proximal/distal axis. The proximal/distal axis is defined by a line that runs from main body (proximal end) of an organism outward (distal end).

Genes annotated directly (1):
- SIX3 (SIX homeobox 3): involved in, IEA

Identifier: GO:0009946
Synonyms: proximodistal axis specification
Parent terms: is a axis specification; part of proximal/distal pattern formation
